# shmoo formation at cell side

Organism: Schizosaccharomyces pombe
Source: PomBase single-locus phenotype annotations

A cellular process phenotype in which mating projection assembly occurs along the lateral portion of the long axis of the cell instead of at one cell end.

Genes whose perturbation gives this phenotype (12):
- ahk1 (protein ahk1): ahk1delta (deletion, microscopy) PMID:28410370
- ash2 (Set1C complex and Lid2 complex subunit Ash2-trithorax family): ash2delta (deletion, microscopy) PMID:28410370
- dcd1 (deoxycytidylate deaminase): dcd1delta (deletion, microscopy) PMID:28410370
- gap1 (GTPase-activating protein Gap1): gap1delta (deletion, microscopy) PMID:24147005
- gde1 (glycerophosphoryl diester phosphodiesterase Gde1): gde1delta (deletion, microscopy) PMID:28410370
- irc3 (ATP-dependent DNA helicase Irc3): irc3delta (deletion, microscopy) PMID:28410370
- lsk1 (P-TEFb-associated cyclin-dependent protein kinase Lsk1): lsk1delta (deletion, microscopy) PMID:28410370
- nth1 (DNA endonuclease III): nth1delta (deletion, microscopy) PMID:28410370
- pku80 (Ku domain protein Pku80): pku80delta (deletion, microscopy) PMID:28410370
- ras1 (GTPase Ras1): ras1-val17 (amino_acid_mutation, Not assayed or wild type, microscopy) PMID:24147005; ras1-Q66L (amino_acid_mutation, Not assayed or wild type, microscopy) PMID:24147005
- SPOM_SPBC1773.16C (transcription factor): SPBC1773.16cdelta (deletion, microscopy) PMID:28410370
- SPOM_SPCC320.03 (transcription factor): rgt1delta (deletion, microscopy) PMID:28410370

Identifier: FYPO:0006011
Synonyms: lateral shmoo formation; mating projection assembly at cell side; shmoo formation on cell side
Parent terms: is a abnormal shmoo formation
